# PMC4456188 F1

Organism: Homo sapiens
Source: Enrichr library PFOCR Pathways 2023
Set type: genes read from a pathway figure of a published paper
Resource: https://pfocr.wikipathways.org/

Genes (9):
- MTOR (mechanistic target of rapamycin kinase)
- ATF3 (activating transcription factor 3)
- IRS1 (insulin receptor substrate 1)
- GSK3B (glycogen synthase kinase 3 beta)
- PDX1 (pancreatic and duodenal homeobox 1)
- TSC1 (TSC complex subunit 1)
- IRS2 (insulin receptor substrate 2)
- MAF (MAF bZIP transcription factor)
- TSC2 (TSC complex subunit 2)

Study: PMC4456188
